Organism: Homo sapiens
Source: Enrichr library PFOCR Pathways 2023
Set type: genes read from a pathway figure of a published paper
Resource: https://pfocr.wikipathways.org/

Genes (12):
STX7, CD36, M6PR, MPO, TLR2, CALR, RILP, TLR6, TLR4, CD14, VAMP3, TUBB

Set: PMC6034857 F5
Study: PMC6034857
